Organism: Mus musculus
Source: TISSUES (Jensen lab), knowledge channel; confidence from 1 to 5
Aspect: BrendaTissueOBO

Genes annotated directly: confidence 4, UniProtKB-RC (2891):
Eefsec Usp16 Mtfr2 Ccdc50 Ncoa6 Aip B4galnt1 Tgtp1 Mta3 Tut4 Clk1 Daam1 Slc16a10 Hars2 Isy1 Exosc5 Tnfrsf10b Trim33 Dmbt1 Deptor Naf1 Rela Ufl1 Ptpmt1 Foxk2
Pheta2 Cbs Abhd16a Lgals3bp Snrpa Mllt10 Dhx40 Mpp2 Pin1 Mast2 Pja1 Snrpc Rbbp5 Reep4 Qtrt1 Map7 Bnip1 Hic1 Tbxas1 Cytip Marco Efemp1 Ergic2 Zfand2b Yeats2
C2cd5 Lrrc25 Ptbp3 Cnot11 Polr3h Golga7 Wdr91 Fanci Rhob Ugt1a8 Znhit3 Eif4e2 Armc9 Bcas2 Lipa Med23 Gipc1 Rassf4 Thoc1 Gga2 Tspan9 Inpp5b F8a Ppihl Ankrd13a
Hps5 Brwd3 Zw10 Eef2kmt Cntrl Ankmy2 Mafk Zc3h18 Fam20b Thg1l Arhgap45 Kansl3 Ccdc124 Ppp1r8 C1qa Dcph1 Hspa13 Plek Stbd1 I830077J02Rik Kctd5 Slc75a1 Art4 Setd7 Zfp143
Odf2 Ly6a Cadm1 Cramp1 Snx15 Chmp2a Gtpbp4 Ezh2 Abcc5 Cdk9 Dffa Plekhm1 Resf1 Plce1 Pik3r2 Nelfa Dclre1c Nup210 Ncapd3 Hcls1 Ercc6l Meaf6 Ciao2a Csrp2 Ythdf2
Snx17 Gfi1b Med31 Ctrc Tsr3 Tcf25 Smarce1 Dctpp1 Usp37 Nup93 Pde12 Flcn Rubcn Tbce Knl1 Pik3cd Ttc4 Traf4 Focad Far1 Tbc1d23 Aarsd1 Cpox Bag1 Trmt1
Parp1 Bicd2 Mpeg1 Arfip2 Mtpap Dhrs13 Pik3c3 Selenop Rap1gap Gle1 Syde1 Smg5 Eya3 Cd47 Zfp639 Tspyl2 Clptm1l Mlh1 Rbm22 Zfp367 Amdhd2 Arl8a Ell2 Supt7l Crlf3
Cdk7 Wee1 Dhx58 Susd2 Tet2 Dffb Acsl6 Gba1 Wdr6 Tsg101 Zmym2 Myd88 Polr3b Pxk Nosip Gosr1 Ampd3 Klf3 Rnf181 Slc11a2 Myo9b Cdc5l Cmtm4 Ppp3ca Rnase1
Srek1ip1 Nup107 Cd82 Rnf220 Rngtt Septin1 Vps52 Csk Tgm1 Xpo6 Dnaaf5 Exd2 Axl Dcaf10 Slc35e1 Shcbp1 Maml1 Actl6a Rtcb Dtymk Lgals8 Asns Mis18bp1 Tapbp Stx8
Card9 Hip1 Coro1a Nfatc2ip Lrrc40 Grwd1 Zswim8 Ehbp1l1 Gpbp1l1 Pan2 Cc2d1a Prune1 Maea Rbm7 Aebp2 Npc2 Eipr1 Mknk1 Prmt2ip Ufsp2 Erf Prpf39 Ppil1 Tor1aip1 Elmo1
Vti1a Nup43 Ldb1 Arpc1a Jph2 Cenpc1 Ifi209 Tcf12 Acot1 Atad5 Scarf2 Rpl28 Prc1 Brd2 Psma6 Max Adgre5 Gtf2a1 Haus4 Tbc1d2b Tsen15 Dnajc9 Themis2 Lmnb1 Lat
Rpp21 Marf1 Tmub2 Asap2 Jade3 Scyl3 Bop1 Fam3c Gdap2 Hexb Erp27 Eif2s3y Otub2 Rbmx2 Cryzl1 Cdca3 Serpinf1 Terf2 Parp9 Tmod1 Med7 Pttg1 Ucp2 Naa35 Khdrbs1
Mlxip Ppp2r2d Fn3k Rfc5 Hspa14 Itprip Fat4 Acot7 Ulk2 Sec14l2 Atp2c1 Eif4g3 Itgax Cd72 Micu1 Ilf3 Chd2 Kat6a Lin54 Fgd5 Cdk10 Cd180 Arhgef5 Htatip2 Med12
Slc2a13 Haus3 Sh3pxd2b Pnkp Eva1b Zer1 Rabgap1l Cdc6 Fbxl20 Nedd1 Jak3 AB124611 Apaf1 Peds1 Cdh11 Fam107b Cndp2 Arid1b Arpp19 Cnksr3 Ccnb1 Wac Idnk Thoc6 Pum2
Slc9a7 Pop5 Rai14 Stard3nl Med20 Carm1 Itga2b Rfxap Srp54a Ssbp2 Morf4l1 Wbp2 Med18 Helz Ltbp2 Tcaf2 B3glct Vti1b Ckap2 Angel2 Ints8 Tprn Spsb1 Akap10 Slc2a3
Ubash3b Trim24 Bcor Dnajb1 Akr1c13 Rbm38 Chkb Myef2 Fli1 Nfkb1 Shmt1 AW549877 Stk10 Hmox1 Psma7 Rabep2 Odr4 Ncbp2 Ctdnep1 Tia1 Acvrl1 Coq8b Pphln1 Irgq Ppp4r3b
Afg2a Sp1 Ubap2 Nmral1 Rgs14 Ddrgk1 Plod2 Itpkc Phf10 Sync Ddx42 Mios Pgghg Setd1b Arid5a Tmx4 Igfals Trappc5 Sh3bp1 Pcid2 Map4k3 Rrp15 Pdcl Lamtor5 Cryl1
Crocc Plcg2 Sp3 Ndc80 Ipo11 Pfdn6 Tap1 Sra1 Emsy Inpp5e Carmil2 Plbd2 Dtx2 Cbl Bin3 Ints10 Oasl2 Stard3 Sh2b3 Ralgps2 Rp2 Bcar1 Hs1bp3 Tubb2b Knop1
Rbpms Col4a2 Klhdc10 Fhdc1 Tlk2 Rnaseh2b Cklf Fbxw8 Tgoln1 Mblac1 Cebpe Cep85 Tyms Etv3 Erlin1 Vav2 Ank3 Hrg Eloa Cep41 Rcc1 Mrtfb Paip2 Keap1 Prelp
Mcur1 Etv6 Pstpip1 Mcm3 Raver1 Lig3 Mpp7 Tlr9 Drg1 Cep43 Fip1l1 Mt2 Micu2 Ino80b Eln Ppp2cb Fgd2 Chaf1b Stag1 Epg5 Nfyc Dpm1 Zfp185 Prg2 Epb42
Fbxo42 Yod1 Sap30bp Chd1l Mmrn1 Siglec1 Tshz2 Ssh3 Map3k2 Rrn3 Trmu Wdr5 Chtf18 Wasl Cactin Nck1 Ints4 Parp14 Anln Smndc1 Sp110 Pla2g7 Psmb9 Rasgrp2 Rbl2
Vav3 Pigq Camsap2 Vps33a Psmg2 Phlpp2 Mink1 Helz2 Uimc1 Hypk Ostc Cracd Cd3e Dnajb11 Dnttip2 Prpf6 Haao Unc93b1 Poglut1 Eif2a Camk2a Golph3l Rrp9 Kpna2 Snrnp40
Aup1 Exosc8 Yy1 Nop9 Rab32 Jpt1 Ube2s Slc35b2 Dync2h1 Nfkbie Elp4 Ptdss1 Rps6kb1 Rufy1 Aldh18a1 Igfbp5 Ticrr Cyth1 Thoc7 Stap1 Commd7 Aurkb Zbtb1 Papss2 Topbp1
Arrb1 Setdb1 Pdgfrb Tyk2 Btnl10 Dennd1b Trmt61a Serpina1d Cyp4f18 Ccne2 Uap1 Crtc1 Vwf Abhd6 Smarcd2 Septin5 Mien1 Pla2r1 Wdr24 Rnf126 Carmil1 Daxx Parvg Exosc4 Ube2e1
Itgb3 Rap2a Armc6 Ncf4 Kti12 Itga3 Rims3 Zng1 Ndc1 Dennd3 Ppig Coch Luc7l Fosl2 Pnpla6 Aasdhppt Frem2 Erhrt-ps Tmcc2 Supt20 Lgals3 B4galt1 Pitpnm1 Ccdc88b Ctsd
Pcdh12 Smap1 Limk1 Anapc5 Bud31 Npm1 Tbc1d13 Bcl2 Rfc3 Scfd2 Arhgap27 Dnajc17 Tacc3 Agpat5 Snrpa1 Galt Mtmr12 Pole Mcmbp Card11 Mmp9 Pold2 Nelfb Fem1b Nudcd1
Pitpnc1 Mrpl19 Pex6 Eri3 Arl6ip6 Prpf3 Arap3 Trmt1l Cdc42se1 Fn3krp Ttyh3 Rrm2 Oas3 Akirin2 Tom1l1 Ube2c Slc29a3 Zwint Tomm34 Obi1 Ugt1a7c Aatf Mcrip1 Sting1 Sirt1
Ube2q1 Strbp Riok3 Prkcb Rnf4 Dolk Mrpl24 Mrpl45 Mad2l1bp Cybc1 Fbxo9 Arhgap39 Pou2f1 Cbfb Rps6kb2 Ankrd49 Rpl34 Mbd3 Trafd1 Sf3b6 Ctsc Atosb Rnf6 Aspscr1 Kynu
Bdh1 Setd3 Tasor Nelfcd Kpna2rt Gnb4 Atg5 Ptprcap Stat2 Ggct Fcrla Galnt4 Bcl11a Timeless Mef2a Gdpgp1 Clcn2 Cep55 Usp39 Ndel1 Poll Ints11 Stk11 Exoc7 Lrrk2
Sharpin Cdc45 Mospd1 Cirsr Mki67 Slc25a40 Irak4 Pnpla7 Bcl7c Syvn1 Poldip3 Fcrl5 Acp2 Lmbr1l Dnajb6 Cd84 Eomes Top2a Clspn Slc66a3 Vcan Ccnh Hat1 Mpo Aldoc
Naa40 Wwox Nubpl Pola1 Zup1 Vps33b Wdr82 Nisch Cep162 Fpr3 Cpeb4 Tra2b Ppp4c Rrp36 Rilpl1 Icam1 Nsmaf Vps37a Kdm2b Itch AA986860 Nom1 Gch1 Cd68 Ppp4r2
Slc7a1 Bclaf3 Edem3 Cd40 Samd9l Rad54l2 Suv39h1 Rabl6 Man1b1 Ttc5 Nhp2 Vamp8 Atxn1l Cdan1 Impact Dhfr Alcam Cpt1a Agtrap Praf2 Samd14 Ripk1 U2surp Smarca5 Rabgef1
Rttn Cebpz Kdm2a Emg1 Xrcc1 Igsf8 Srpk3 Ddx27 Lmnb2 Ptpn18 Ehmt2 Fgr Wdr73 Pik3cb Ppp1r10 Cdc16 Myo18a Dennd1a Plrg1 Kpna6 Fancd2 Krt8 Hpf1 Ubtf Gatm
Atp5f1a Rb1 Riok2 Clk2 Heg1 Rangrf Exosc10 Pdlim2 Ppp2r1b Zc3h11a-2 Pigu Pklr Fmn2 Arl8b Chi3l1 Il16 Btk Pdlim7 Tlk1 Ncf1 Nhsl2 Dpcd Ptgr1 Senp6 Mcm5
Mrpl9 Dph1 Pdik1l Mettl1 Lin52 Elf2 Mzt2 Ssbp3 Smg6 Tap2 Ano6 Cacna2d1 Krtcap2 Ddx55 Cpsf6 Elavl1 Eaf1 Slc38a6 Sbno2 Ptp4a2 Dhx34 Rhag Unc119 Tgfbr2 Mrpl47
Sft2d3 Cela3b Atp6v0a1 Ighmbp2 Sf3a2 Ptges Wapl Blnk Cip2a Bloc1s3 Prox1 Cd5 Psen2 Pdia2 Hnrnpa3 Nme7 Sipa1l3 Rbm17 Shc1 Tbl1xr1 Ncam1 Rgcc Cel Arih2 Racgap1
Trmt5 Cyhr1 Ptpn13 Rpl22l1 Tcf3 Plekho2 Rtf2 Cdkn2aip Prkcd Ahsa2 Lyz2 Zrsr2-ps1 Pold3 Abcc10 Cnn1 Pld3 Rsl1d1 Phaf1 Zfp638 Josd2 Ccdc86 Ltv1 Srgn Stk16 Hemgn
Ppil2 Mtrex Dph2 Dtnbp1 Cog4 Ppp6c Bccip Bora Dclre1a Cpsf3 Abhd17b Kif21b Myo1g Mcph1 Enoph1 Arpc1b Itgam Bloc1s5 Jade2 Psat1 Pwp2 Rbbp7 Stx7 Polr2d Taok2
Tmem134 Nup37 Wdr4 Tlr3 Tcp11l2 Incenp Cr2 Frat1 Desi1 Ccm2 Ppp1r9b Usp33 Klhl36 Timp2 Atp11c Cdk5rap2 Mindy3 Zg16 Sdad1 Acot2 Srp9 Magt1 Elf1 Map4k2 Procr
Gigyf1 Tbc1d24 Ucp1 Cbx4 Syne1 Slc29a1 Wdhd1 Smpd4 Atg101 Gdpd2 Shq1 Ilf2 Rpl35a Rnps1 Sec61a1 Cep250 Tbc1d10a Klc1 Ptk2b Tmem35a Wbp11 Phrf1 Pcnt Trpv2 Spast
Mertk Alox12 Nlrc5 Gnpat Tubgcp4 Prex1 Parg Snapc3 Akr1b8 Ice1 Pola2 Nip7 Pkhd1l1 Trmt6 Zfp654 Utp4 Orc1 Rasa4 Sf3b5 Dck Eif4e Haus8 Lpcat1 Gulp1 C1qb
Zfp622 Itsn2 Trim21 Trmt11 Washc1 Plcb2 Ksr1 Epx Sf3b4 Asb6 Caap1 Kdm5a Frmd6 Klf13 Map3k5 Arf1 Slc35f6 Cnot10 Fbxo38 Ints2 Acy1 Mri1 Fhod1 Pip5k1c Ube2r2
Nsmce3 Ctse Tnik Tcf4 Mars2 Dcaf5 Pld4 Rnaseh2a Unc119b Kalrn Il21r Trim25 Ppan Nbn Cables2 Gtf2h4 Lamtor4 Eef1akmt2 Ubr3 Klc3 Rae1 Stk4 Trim14 Zfyve16 Arhgap15
N4bp1 Pofut1 Myo5a Fabp7 Exosc6 Ccna2 Foxp1 Dok3 Stau1 Wars2 Mettl13 Xrcc5 Lrrc41 Rint1 Qrich1 Mov10 Tmem33 Cdk16 Mrpl2 Polr1b Cog8 Ctdp1 Baz1a Thy1 Itga4
Impa2 Tmem63b Ado Cmip Ctss Ms4a1 Pum3 Itgb2 Ssh1 Cyp20a1 Kcnab2 Tfe3 Enpp1 Tmem9b Rpusd2 Add2 Fzr1 Zcchc8 Cdca8 Med28 Blm Dlgap4 Dym Cmtm7 Cd79b
Rab27b Camk1d Atr Nifk Sh2d3c Gdpd1 Fsaf1 Ggt5 Med14 Gpr132 Ctrb1 Ice2 Dact3 S100a13 Asf1b Man2a2 Ubp1 Vps4a Jmjd1c Amy2a2 Adam1a Trip13 Cggbp1 Sfxn2 Cyfip2
Adat2 Pnliprp1 Lrch4 Usp48 Nagk Myo1b Arid4b Ep400 Mapkapk2 Gar1 Rgs18 Mlkl Csf1r Ap1g2 Ikzf3 Cep170 Rbm42 Slc2a4 Wdr12 Slc28a2 Fbl H13 Zfp292 Nt5c3b Dus2
Atg14 Prickle3 Spg21 Fcer2a Cttnbp2nl Rap1gds1 Ppp2r5c Mettl3 Alox15 Frmd4b Ptpn2 Paip1 Ubac1 Srd5a3 Acap1 Ripor2 Bscl2 Cab39l Chrac1 Tfpt Eef2k Pycard Ube2g2 Polr3f Wdr76
Acsl5 Prag1 Pes1 Gmppa Gins1 H2-DMa Lck Chuk Fen1 Snf8 Cybb Ubxn6 Gtse1 Dbr1 Spryd4 Icam4 Pycr2 Mrto4 Sh3bgrl3 Zfpl1 Gla Irf2bp1 D2hgdh Tbpl1 Tapt1
Brca1 Trmt10c Stab2 Ibtk Slfn14 Mcm10 Nlrc4 Nostrin Cdr2 Arhgap30 Cela1 Cxcr5 Gtf2b Tpx2 Hsd17b11 Sh3bp2 Ppp1r11 Frs2 Cdca5 Inpp5f Stxbp4 Myo9a Zfp574 Acd Usp45
Ifit3 Golga1 Ap5s1 Pdzd8 Slc33a1 Myo1d Psmd9 Smim1 Nt5dc1 Eif2b2 Dph5 Gorasp1 Gsdmd Ets2 Jakmip1 Rad51ap1 Foxm1 Pold1 Rnasel Inf2 Junb Phf12 Gm16867 Cdr2l Samsn1
Rasa3 Tspan33 Ptpn6 Prrc2b Map2k6 Psrc1 Nsd3 Prmt3 Abca3 Pde4a Pla2g15 Cdk2 Slc4a2 Ebp Impdh1 Pym1 Sumo2 Msrb3 Nol9 Phf23 Nptn Mdc1 Aqr Taf7 Gtf2i
Jak2 Myl4 Exoc5 H2az1 Cyba Mob3a Mapkapk5 Usp34 Dnaaf10 Icos Gcsam Hpgds Rmnd5a Ap4b1 Arnt Rtf1 Npepl1 Rgs12 Dnajc6 Naaa Dut Lynx1 Prcp Tma16 Fxyd5
Cep128 Xrn1 Crtc3 Shprh Timm21 Ash2l Fam98b Abcc3 Ncdn Cpne2 Tmed3 Tsr2 Rpa2 Fra10ac1 Ly9 Napa Phf8 Tab3 Nubp1 Sigirr P2rx4 Brox Slc43a2 Gm48551 Bloc1s4
Med8 Sh3gl1 Rcn1 Sacs Mkln1 Cetn2 Tnrc6c Exosc3 Pip4k2c Sil1 Slfn5 Kmt2c Fyb1 Ppwd1 Dnajb2 Med30 Klf1 Taf6 Cdkn1b Fut8 Sms Gnaz Engase Exosc1 Gpatch2
Adprh Suz12 Hmcn1 Dennd2c Il27ra Usp53 Kel Nusap1 Akna Psma5 Abcd1 Vps16 Zfx Hdac3 Micall2 Nudt3 Gimap8 Dtl Rbm26 Rdh10 Pno1 Tmem179b Phf20 Fau Mrtfa
Gzmf Sap30 Msto1 Pard3 Zwilch Ccdc134 Rgs10 Sla Tmed11 Agpat2 Hspa1l Sos2 Abcg3 Adam17 Rnf216 Gnl1 Nsmce1 Traf3ip3 Ptk7 Snap29 Fbxo30 Pon1 Hck Slc8a1 Dennd5a
Rbm5 Ptch1 Dnaja4 Eif4a3 E2f4 Tab1 Lrrc47 Pinx1 Gtf2f2 Dock5 Aldh1b1 Ddb1 Gmeb1 Baz2a Abcg2 Zfyve1 Smad2 Arfgap2 Trim65 Gypa Cep135 Cdca7 Rgs19 Ikbkb Kctd20
Rcc2 Tram1 Txndc5 Tbk1 Plscr1 Mocs3 Polm Pdxp Aif1 Zfp91 Rin2 Arhgap25 Trir Wdr62 Ercc4 Cd44 Lemd3 Use1 Rc3h1 Vps37c Tut1 Nde1 Recql5 Ptpn7 Mbnl1
Dusp2 Rnf169 Arhgap18 Gpatch4 Dpp9 Atad2 Lpin2 Sinhcaf Xab2 Cdk4 Man2b1 Lmbrd1 Dock10 Cpa1 Fmr1 Lrrk1 Aagab Pus10 Espl1 Cd2bp2 Hikeshi Ccdc90b Pwp1 Sema4d Srsf5
Nrm Zyg11b Arpc5l Ccdc8 Eif4enif1 Kmt2b Shtn1 Tango2 Hmbox1 Srsf1 Ptpn22 Rrm2b Sike1 Usp6nl H2-Aa Zhx3 Chil3 Apbb1ip Cdk5 Ten1 Dchs1 Slu7 Med15 Topors Mtfr1
Dhx57 Dennd4b Piezo1 Hace1 Rai1 Vps8 Faah Cep63 Man1a Agfg2 Gmds Oga Pla2g4c Srr Acp5 Eif1ad Tbc1d10b Pole4 Nudcd3 Nop14 Unc13d Ppp4r3a Tor3a Bak1 Mocs1
Dennd2b Tmem87a Ppil4 Ptpn14 Prxl2b Lta4h Arpin Scarb1 Plpp6 Endog Gm45799 Eif2b1 Ccp110 Hp Ripk3 Naa20 Mical1 Gen1 Tdp1 Man1a2 Nudt19 Kcnj8 Ubqln4 Wdr45b Cd274
Szt2 Rab18 Clcc1 Slc5a10 Afg3l1 Ncoa2 Trub1 Tmem214 Sap18b Cwc22 Bcl2l11 Fbxo7 Gmpr2 Gsk3a Them6 Dnttip1 Ube2t Rfesd Chek1 Polr2e Nup50 Hax1 Irgm1 Rab3d Gucy1b1
Gins2 Cstf1 Tbc1d10c Slc7a7 Trp53bp2 Rad51 Parvb Arhgap11a Uvrag Il18 Cd93 Ate1 Rab3il1 Cdipt C2cd2 Kif23 Vps26c Bacc1 Sh3d19 Pih1d1 Trim56 Riok1 Ikzf2 Sdf2l1 Rbks
Stard8 Nudt4 Brwd1 Zc3h8 Adat3 Snrnp27 Adss1 Wdr55 Tnfrsf13c Tmem50b Atm Vav1 Uxt Pikfyve Vasp Top3b Gls2 Rybp Wdr26 Tjp3 Apbb2 Brd8 Tmco6 Stx11 Toe1
Mrgbp Tbc1d8b Slc37a2 Pus7l Plk1 Fchsd2 Uevld Las1l Bud23 Soat1 Pdcl3 Taf3 Tonsl Glmn Tmem19 Cfap20 Rps6ka5 Ptprj Golph3 Gpsm1 Irf8 Grap2 Aida Camk2g Fig4
Ube2h Lipt1 Zmym4 Dok1 Rps19bp1 Syk Stam2 Tmed6 Med17 Zmpste24 Gins4 Gpx3 Tnfaip8l2 Rap1gap2 Tacc1 Ttc7 Rad9a Fkbp8 Degs1 Fcho1 Pdk3 Cyth4 Celf2 Prss2 Cept1
Luc7l3 Plekhg3 Clec4n Golm1 Nfkb2 Stom Rbp1 Garem1 Cdc26 Herc4 Dock2 Myef2l Ly6e Ipo8 Ets1 Tubg1 Bckdk Gcat Pip5k1a Ints13 Pigk Gcg Ferry3 Cnpy3 Zfp592
Itga9 Amy2a3 Gbp2b Ect2 Papss1 Atpaf1 Ppih Elovl1 Uqcc5 4833439L19Rik Slamf1 Arb2a Erh Gm49322 Kdm3b Rbm28 AI467606 Heatr3 Mlst8 Dennd2a Mad2l1 Mbp Zyx Scml4 Hmga2
Rnf168 Nup214 Zcrb1 Taf1d Ankrd11 Sytl4 Dgkz Laptm4a Mfge8 Pls1 Tex10 Ints9 Mthfd2 Sipa1l2 Ubl7 Ddx24 Smug1 Aldh1l2 Bcl7b Cdc42se2 Atad3a Stk24 Cdc23 Tasor2 Sec14l1
Slc30a4 Hexa Nfatc3 Isg20l2 Dock4 Son Wdr3 Gcc1 Ifit1 Bach1 Taf1 Klf2 Camp Tmc8 Foxo3 Sash3 Tyrobp Ecd Lcp2 Rdh11 Dnmt3a Zeb1 Gon4l Nup35 Ephx1
Clec9a Ero1b Slc24a3 Prpsap2 Crot Ctu2 Smg9 Gemin6 Rbis Luc7l2 Adgre1 Eef1akmt1 Nrde2 Cks2 C5ar1 Lin9 Ppp3cb Ifi44 Gmpr Clns1a Dgka Crnkl1 Isg20 Spice1 Eri1
Ltn1 Reep3 Reg1 Myo1f Agap2 Bcl6 Lancl1 Trdmt1 Rpp30 Eml1 Klf16 Bloc1s2 Col6a1 Gnl3 Sft2d1 Rhof Tmod3 Mphosph8 Polr2g Tango6 Rpl7l1 Ikzf1 Emilin1 Rbm45 Pik3ca
Becn1 Csnk2a2 Gp9 Rtn2 Eif2d Mak16 Pnlip Exog Plpp1 Sell Fnbp1l Thoc5 Tnfrsf1a Rnf40 Ap3d1 Kif24 Dohh Sod3 Epdr1 Hp1bp3 Thada Stk26 Selenos Chm Mysm1
Ciao3 Tmem165 G6pc3 Lpcat3 Mboat7 Uprt Nfkbia Ppm1e Rrp1 Gtf2e1 Aldh16a1 Tgfbrap1 Itgb1bp1 Vcam1 Nfx1 Rpain Sdsl Bhlha15 Whamm Ero1a Mphosph10 Morc3 Ncapg2 Fbxl5 Rtn1
Ddx18 Fdps Kdm6a Tnfaip2 Ung Uhrf1 Tspan8 Dph6 Ilkap Ap1s2 Rcor1 Rsad2 Lmtk2 Taf10 Cxcr4 Zc3h3 Slc12a9 Apcs Rab43 Evi2a Lrrc14 Efnb1 Smchd1 Prpf4 Cdc25b
Pcbp3 Shroom3 Ppil3 Anapc7 Pdcd4 Sdk2 Fkbp10 Spindoc Mau2 Cdh5 Lyn Irag2 Cstf3 Cntln Crebbp Irs2 Cit Itga8 Mms19 Sbno1 Pygl Swi5 Psmb1 Lyar Tnfrsf13b
Pon2 Plxnc1 Pcif1 Amd2 Cela2a Tfip11 Avl9 Celf1 Camkk2 Calcrl Sclt1 Treml1 Bola2 Tmem94 Pacsin1 Tifa Tubgcp3 Ep300 Tbcel Slc25a21 Zfp207 Polb Get4 Gyg1 Mad1l1
Irs1 Wipf1 Ermap Rps6ka4 Ascc2 Tmem168 Pogz Irf9 Bahd1 Nop53 Sorl1 Mvk Cwc15 Tubgcp2 Clca3a1 Nos1ap Frg1 Kmt5a Tsr1 Tal1 Ncaph2 Jchain Npat Map3k1 Trex1
Ak6 Pgap1 Cd79a Cemip2 Arsb Vamp7 Saal1 Dtx3l Phf6 Sat2 Clic5 Zeb2 Gns Abca9 Ireb2 Fkbp5 Nono Cd247 Mme Spcs3 Tmem126b Phka2 Dnph1 Fus Uck2
Slc1a5 Tmem63a Birc2 Azgp1 Pabpn1 Dmac2 Tm9sf3 Tm9sf4 Nsd2 Ntpcr Nxn Ark2n Pspc1 Cfd Cblb Edrf1 Cd19 Kdm1b Capn5 Nup188 Zpr1 Scaf8 Hmgcr Tm9sf2 Bank1
Sptlc2 Gosr2 Mast3 Cmklr1 Ppp4r1 Ro60 Tmc6 Golt1b Nxf1 Fignl1 Hdac7 Rgl2 Gp1ba Mfap4 Gabpb2 Slc25a24 Mcl1 Dpm3 Rubcnl Spout1 Zhx1 Kif11 Cd63 Zfp687 Fam50a
Glmp Utp20 Cetn3 Ppie Tab2 Sox6 Pla2g4a Dera Homer3 Nos3 Ppp1r12c Clec2d Cib1 Cxcr3 Dnase2a Anapc2 Pptc7 Exoc3l4 Noc2l Ncaph Serpinb1a Dynlrb1 Os9 Dctn5 Ngp
Tespa1 Nmd3 Tor1a Itm2b Zdhhc6 Dop1b Exosc2 Vps39 Dync2i2 Zfand1 Tial1 Tk1 Mtr Adissp Tmem40 Cpsf1 Igfbp7 Csad Map4k1 Zc3h11a Tmsb4x Bbx Slc25a51 Dhps Galnt1
Llph Rab44 Spc24 Irf5 Fbxo3 Ptpn1 Cdc123 Kif4 Rnf214 Prrx2 Pafah2 Skap2 Pip4k2b Spen Dmap1 Id2 Wdr75 Pef1 Ptgdr2 Cdk1 Phf20l1 Cbx6 Gne Tsnax Abcc9
Ankle2 Ddx39a Grem1 Rpl26 Nedd9 Lims1 Safb Wipi2 Hif1an Nop16 Ddx3x Ergic3 Atxn3 Cog1 Tax1bp1 Sfmbt1 Xrcc6 Foxj3 Madd Bst2 Kif16b Otud1 Mrpl48 Clk4 Dyrk1a
Nabp2 Stk17b Prim1 Ly75 Nup88 Prkd3 Cep350 Gpsm3 Slbp Abcb10 Cyp1b1 Armc7 Snapc4 Arhgap19 Csnk1d Atp8a1 Armc8 Psd3 Ctnna3 S100a9 Cep120 Rcn2 Eif2ak2 Adprm Ccnt1
Dpp8 Ifngr1 Fnip1 Tspan3 Gramd4 Triobp Spta1 Cd38 Dlgap5 Phax Fdxr Stx18 Nsd1 Ap3m1 Urb1 Gm49336 Cdca7l Nek4 Arhgap21 Pik3ap1 Padi2 Hmg20a Alkbh5 Ddhd1 Snap47
Gfer Tox4 Smap2 Matk Ppp1r18 Scly Hivep1 Kctd1 Cldn13 Cd74 Slc25a37 Zfp598 Plac8 Gp5 Paxip1 Fgfr1op2 Aar2 Pcyox1l Acsf3 Kdm5c Cradd Slc7a5 Rfk Slc14a1 Slc46a1
Spata13 Serpinb2 Prmt7 Slc11a1 Asrgl1 Tbck Ecsit Renbp Pdcd11 Sirpa Rexo1 Pip5k1b Rin3 Fnbp1 Thoc2 Prr5 Ly6d Aldh3b1 Nle1 Exosc7 Adar Yrdc Acbd6 Dcun1d5 Edc3
Ly86 Ntmt1 Mcm3ap Tmem245 Rnf114 Scap Tspo Hjurp Cspp1 Mnat1 Cd22 Kif20b Nat10 Senp7 Med19 Serinc3 Brf1 Tbcc Stat6 Mtbp Cenpv Gfra2 Rftn2 Ankrd27 Nfatc1
Abcb4 Lcn2 Rpl7a Nktr Nbeal2 Nol7 Arhgap26 Polr1c Lpxn Phyhd1 Thumpd3 Ccnd3 Mms22l Man2b2 Dmwd Ccndbp1 Cd209b Mcm4 Polr2c Ackr3 Icam2 Terf2ip Tbc1d25 F5 Timm10b
Il31ra Sipa1 Ccdc51 Rassf2 Mast4 Morf4l2 Ntan1 Rhd Frmd4a Pawr Lclat1 Ncbp3 Gabpa Rnf11 Strada Sh2d4a Src Pir Ythdc2 Rftn1 Abr Mrpl16 Ap5b1 Bpgm Gmnn
Babam1 Cadm4 Smarcal1 Ago1 Patl1 Gsta3 Ubr7 Nckipsd Zkscan3 Casp8 Ncoa1 Lad1 Ublcp1 Gucy1a1 Nfatc2 Siglecg Grk2 Tfdp1 Vma12 U2af1 Mef2c Nras Amy2a4 Blk Tut7
Smarcb1 Slc44a2 Creb1 Hmgcs2 Gpaa1 Tubb1 Csnk1a1 Pcna Col4a1 Tes Mtss2 Hvcn1 Kmt2d Alms1 Surf2 Vrk1 Ggps1 Derl1 Mef2d Hps6 Lsm6 Runx3 Ccz1 Ints6 Vps36
Arl2bp Rassf5 Septin10 Stard10 Vhl Pak4 Sdcbp Vamp5 Slc30a7 Hspa2 Fbxo4 Smim13 Top1 Gemin5 Map3k4 Ccdc97 Minpp1 Scimp Tpk1 Ift22 Fgd3 Casp7 Tra2a Aff3 Kansl1
Plaat3 Rasal3 Gnpda2 Nat2 Fyttd1 Cyb561a3 Pf4 Arid3a Pgpep1 Chp1 Alas2 Smarcc1 Hoxc6 Osbpl9 Trim47 Pcdh18 Rab31 Asxl2 Ap3s2 Cpsf2 Itgal Nol12 Bmp2k Drap1 Dicer1
Dnajc2 Nubp2 Fam76b Cd9 BC017158 H1f1 Unk Cecr2 Rbbp8 Exoc6b Pla2g12a Mvd Dnajc1 Glrx Zbp1 Creld2 Pelp1 Tamm41 Heph Nfya Adap2 Otud5 Fto Tgtp2 Gatd1
Aifm2 Noazfp Mrpl49 Dock11 Brat1 Ppcs Cep131 Plcl2 Timd4 Stambpl1 Nqo1 Sft2d1rt Pik3r1 Pin4 Cdyl Eed Limd2 Prpf31 Ipo13 Dnajc10 Ppp2r5b Fyn Cr1l Trmt112 Trim10
Tmem123 Nudt16l1 Ctsh Vps11 Slco4c1 Grap Tti1 2700049A03Rik C1galt1 Erg Srsf6 Slc38a2 Jmy Brpf1 Napg Heatr5b Ddx19a Gpr180 Frmd8 Ascc1 Rbm15b Nmnat3 Kntc1 Metap1 Slc25a13
Otulinl Mrpl20 Rps5 Xaf1 Def6 Ncoa7 Grk6 Actr10 Arhgap6 Sh3bp5 Psme3ip1 Prim2 Atf7ip Zdhhc8 Ube2l6 Zc3h14 Nek3 Gab2 Smc4 Pglyrp1 Bsdc1 Mzb1 Hbb-bs Ptpn12 Elf4
Slc30a6 Tek Sart1 Vps13b Was Dennd10 Haus5 Cd4 Dmtn Ltbp4 C2cd2l Cbfa2t3 Qpctl Dr1 Rpp38 Rraga Mta1 Rab19 Cd37 Galns Zfp800 Tor1b Slc31a2 Abi3 Uap1l1
Gpsm2 Dars2 Zc3hav1 Bin2 Ccnt2 Casp1 Pabir2 Ncf2 Ikbkg Abitram Evi2b Fbxo5 Txlng Spred1 Tradd Grn Tgfb1 Aftph Mea1 Ctnnbl1 Xiap Ifnar2 Washc3 Cenpu Rbl1
Casp2 Gtpbp2 Brd9 Ncor2 Smc6 Sec11c Nedd8 Pde5a Cdkn2d Rhoh Cux1 Hmmr Msl3 Ldb3 Bud13 Gimap1 Supt16 Saysd1 Nek7 Tom1l2 Mettl16 Rpa1 Gpr18 Ddx46 Mpp1
Dusp22 Etnk1 Snrpg Glb1 Evi2 Prpf18 Exoc3 Wdr70 Paqr9 Nudt9 Nanp Cyria Cdk6 Ssx2ip Aven Smc2 Atp1b2 Lrrc8a Plbd1 Tnfrsf19 Cd1d1 Commd1 Nup62 Atxn7l3 Ints7
Znhit6 Jpt2 Zhx2 Pask Kif26a Akap17b Ranbp9 Rad21 Pmm1 Mesd Ctc1 Gmfg Lrch1 Fam53b Slc39a7 Lbh Flot2 Bcl9 Rspry1 Ythdf1 Plcl1 Cc2d1b Fhl3 Psmc3ip Gbp3
Dok4 Rbm34 Ing5 Dock8 Eno3 Shoc2 Tmem115 Pbk Mitd1 Apc Brix1 Mcrs1 Rps27l Cops7b Amy2a5 Fbln5 Mtmr6 Deaf1 Thbs1 Spag5 Rpsa Mpv17l2 Stk11ip Spn Pip4k2a
Armh3 S100a8 Zbtb7a Apobr Hcar2 Nat9 Utp14a Hycc1 Mkrn1 Pusl1 Nvl Cnot7 Wdr13 Fblim1 Spp2 Bid Alkbh8 Otud6b Trpc4ap Cptp Cass4 Slc43a3 Gng5 Adnp Lrrc8c
Dram2 Ddx51 Srp54b Kif13a Kmt2a Gypc Gba2 Aplf Rif1 Pag1 Kit Pars2 Setd5 Spdl1 Polr1a Sav1 Rprd1b Tbp Hk3 Mtmr14 Fmnl1 Rabac1 Eme1 Wrn Nckap1l
Thbd Ncoa5 Sema4b Zfp513 H1f5 Wtap Bcr Ecm1 Grsf1 Sugp1 Pak1ip1 Rsrp1 Rfc2 Naip2 Bag2 Cnr2 Tbxa2r Trappc9 Zdhhc20 Pip4p1 Commd9 Haspin Endod1 Itga2 Abraxas2
Lsg1 Naga Dbndd2 Cwf19l1 Ift25 Rac2 Nop2 Alg13 Pan3 Pithd1 Kif2a Rfc4 Mgat1 Cygb Daam2 Gusb Vps37b Npc1 Eif2ak4 Ptp4a3 Ppt2 Scamp4 Med13 Atp2a3 Bcl10
Nin Ap1s3 Araf Ap4e1 Bach2 Mylk3 Nup54 Eng Ciao1 Stx17 Smyd5 Ccdc88c Snx8 Bicc1 2310022B05Rik Steep1 Itgad Ctdspl2 Peak1 Limd1 Psd4 Tle3 Tnfaip8 Wdr18 Ltf
Cenpe Arhgap29 Ptgs1 Pnn Nadk Hells Ints1 Spg11 Ada Cnot4 Ttpal Psma1 Rrp8 Zc3hc1 Bzw2 Nherf2 Actbl2 Cpsf7 Rtca Kif15 Exoc6 Clec1b Mcrip2 Clasrp Fam111a
Dctn6 Ppp1ca Paf1 Brf2 Dynll1 Rnaseh2c Gnl2 Plvap Prtn3 Bcl11b Ldlrap1 Srsf2 Mlf2 Hnrnpdl Eif2ak1 Gpat3 Trmt2a Exosc9 Rab27a Irag1 Rhbdf2 Cd163 Cog7 Myl9 Lonp2
Crip1 Smarca2 Zfp148 Cd48 Sf3a3 Saxo6 Camsap1 Pde3a Galk2 Cnn2 Pram1 Pla2g6 Il4i1 Kmo Entr1 Plekha2

Further genes annotated to more specific terms (33):
Abca5 Acot9 Adam15 Arhgef2 Cd300c2 Cxcl14 Got2 Gtpbp1 Insig2 Irf2bpl Klf4 Lmf1 Miga2 Mknk2 Mmp12 Myadm N4bp3 Nenf Nufip2 Pmaip1 Poglut2 Ptpn23 Snx30 Spata2l Spidr
Sppl2b Taf1b Tmem18 Tomm40 Vmac Wipi1 Zbtb46 Zfp90

Term: spleen
A highly vascular ductless organ that is located in the left abdominal region near the stomach or intestine of most vertebrates and is concerned with final destruction of red blood cells, filtration and storage of blood, and production of lymphocytes.
Identifier: BTO:0001281
Parent terms: is a lymphoid tissue; is a viscus; part of immune system
Child terms with annotated genes: dendritic cell (55)
